Phenotype: hyphal growth: decreased rate
Species: Candida albicans SC5314
Database: Candida Genome Database phenotype annotations

Genes whose perturbation gives this phenotype (7):
- CPP1 (tyrosine/serine/threonine protein phosphatase): null, homozygous diploid, classical genetics, solid serum-containing medium at 37 deg C PMID:9398674; null, homozygous diploid, classical genetics, solid serum-containing medium PMID:9596738
- CEK1 (mitogen-activated serine/threonine-protein kinase): null, homozygous diploid, classical genetics, solid serum-containing medium PMID:9596738
- HSX11 (Hsx11p): null, homozygous diploid, classical genetics PMID:20019081
- SLA1 (cytoskeletal protein-binding protein): null, homozygous diploid, classical genetics PMID:39464835
- SHP1 (protein phosphatase regulator): null, homozygous diploid, classical genetics PMID:22542681
- TUB2 (beta-1 tubulin): unspecified, heterozygous diploid, classical genetics PMID:16215177
- MTS1 (Mts1p): null, homozygous diploid, classical genetics
